neuronal dense core vesicle lumen
Xenopus tropicalis, Gene Ontology annotations

The volume enclosed by a neuronal dense core vesicle membrane.

Identifier: GO:0099013
Parent terms: is a dense core granule lumen; part of neuronal dense core vesicle
Aspect: cellular component
Evidence codes: IBA biological aspect of ancestor

Genes annotated directly (2):
- pdyn (prodynorphin): is active in, IBA
- penk (proenkephalin): is active in, IBA
